# pre-mRNA binding

Organism: Candida albicans SC5314
Source: Gene Ontology annotations
Aspect: molecular function
Evidence codes: IBA biological aspect of ancestor

Binding to a pre-messenger RNA (pre-mRNA), an intermediate molecule between DNA and protein that may contain introns and, at least in part, encodes one or more proteins. Introns are removed from pre-mRNA to form a mRNA molecule.

Genes annotated directly (2):
- CAALFM_C111280WA (uncharacterized protein): enables, IBA
- CAALFM_C210810WA (uncharacterized protein): enables, IBA

Further genes annotated to more specific terms (9):
- C2_04070C_A
- CAALFM_C104990CA (uncharacterized protein)
- CR_00500C_A
- CR_03190C_A
- MUD2
- PRP39 (Prp39p)
- PRP42 (mRNA splicing protein)
- SLU7 (mRNA splicing protein)
- TRY2 (Try2p)

Identifier: GO:0036002
Parent terms: is a RNA binding
Child terms with annotated genes: pre-mRNA 5'-splice site binding (5); pre-mRNA 3'-splice site binding (4)
